ORG-21465
Homo sapiens, Probes & Drugs

Targets (16):
- GABRA1 (gamma-aminobutyric acid type A receptor subunit alpha1): biochemical pActivity 6.3
- GABRA2 (gamma-aminobutyric acid type A receptor subunit alpha2): biochemical pActivity 6.3
- GABRA3 (gamma-aminobutyric acid type A receptor subunit alpha3): biochemical pActivity 6.3
- GABRA4 (gamma-aminobutyric acid type A receptor subunit alpha4): biochemical pActivity 6.3
- GABRA5 (gamma-aminobutyric acid type A receptor subunit alpha5): biochemical pActivity 6.3
- GABRA6 (gamma-aminobutyric acid type A receptor subunit alpha6): biochemical pActivity 6.3
- GABRB1 (gamma-aminobutyric acid type A receptor subunit beta1): biochemical pActivity 6.3
- GABRB2 (gamma-aminobutyric acid type A receptor subunit beta2): biochemical pActivity 6.3
- GABRB3 (gamma-aminobutyric acid type A receptor subunit beta3): biochemical pActivity 6.3
- GABRD (gamma-aminobutyric acid type A receptor subunit delta): biochemical pActivity 6.3
- GABRE (gamma-aminobutyric acid type A receptor subunit epsilon): biochemical pActivity 6.3
- GABRG1 (gamma-aminobutyric acid type A receptor subunit gamma1): biochemical pActivity 6.3
- GABRG2 (gamma-aminobutyric acid type A receptor subunit gamma2): biochemical pActivity 6.3
- GABRG3 (gamma-aminobutyric acid type A receptor subunit gamma3): biochemical pActivity 6.3
- GABRP (gamma-aminobutyric acid type A receptor subunit pi): biochemical pActivity 6.3
- GABRQ (gamma-aminobutyric acid type A receptor subunit theta): biochemical pActivity 6.3
